Pathway: Dicoumarol Action Pathway
Species: Rattus norvegicus
Database: PathWhiz, Enrichment Map gene sets
Identifier: PW000632
Note: members projected from human orthologs

Genes (18):
- F13a1 (coagulation factor XIII A1 chain)
- Col1a1 (collagen type I alpha 1 chain)
- Fgg (fibrinogen gamma chain)
- Fgb (fibrinogen beta chain)
- F7 (coagulation factor VII)
- Klkb1 (kallikrein B1)
- F9 (coagulation factor IX)
- F13b (coagulation factor XIII B chain)
- Plg (plasminogen)
- Fga (fibrinogen alpha chain)
- Plat (plasminogen activator, tissue type)
- Vkorc1 (vitamin K epoxide reductase complex, subunit 1)
- F2 (coagulation factor II, thrombin)
- F8 (coagulation factor VIII)
- Ggcx (gamma-glutamyl carboxylase)
- F10 (coagulation factor X)
- F3 (coagulation factor III, tissue factor)
- F12 (coagulation factor XII)
